Organism: Mus musculus
Source: miEAA, miRBase Seed family mature

microRNAs (1):
- mmu-miR-450a-2-3p

microRNA set: UUGGGGA
